dihydrolipoyllysine-residue glutaryltransferase activity
Bos taurus, Gene Ontology annotations

Catalysis of the reaction: N6-[(R)-dihydrolipoyl]-L-lysyl-[protein] + glutaryl-CoA = CoA + N6-[(R)-S8-glutaryldihydrolipoyl]-L-lysyl-[protein].

Identifier: GO:0120571
Parent terms: is a acyltransferase activity, transferring groups other than amino-acyl groups
Aspect: molecular function
Evidence codes: IEA electronic annotation

Genes annotated directly (1):
- DLST (dihydrolipoamide S-succinyltransferase): enables, IEA
